Organism: Homo sapiens
Source: PanelApp Australia gene panels (green: diagnostic grade; amber: borderline; red: low evidence)

Genes on the panel (8):
- COL9A1 (collagen type IX alpha 1 chain): red, (monoallelic; Epiphyseal dysplasia, multiple, 6 614135) PMID:11565064 PMID:27959697
- CANT1 (calcium activated nucleotidase 1): amber, (biallelic; multiple epiphyseal dysplasia type 7, 617719.; Desbuquois dysplasia 1 251450)
- COL9A2 (collagen type IX alpha 2 chain): green, (both monoallelic and biallelic; Epiphyseal dysplasia, multiple, 2 600204; Stickler syndrome, type V, 614284)
- COL9A3 (collagen type IX alpha 3 chain): green, (monoallelic; Multiple Epiphyseal Dysplasia, Dominant; Mutiple Epiphyseal Dysplasia)
- MATN3 (matrilin 3): green, (monoallelic; Epiphyseal dysplasia, multiple, 5, 607078; Multiple Epiphyseal Dysplasia, Dominant) PMID:16287128 PMID:15121775
- SLC26A2 (solute carrier family 26 member 2): green, (biallelic; Multiple Epiphyseal Dysplasia, Recessive; multiple epiphyseal dysplasia)
- COMP (cartilage oligomeric matrix protein): green, (monoallelic; Pseudoachondroplasia 177170; Epiphyseal dysplasia, multiple, 1 132400)
- ERI1 (exoribonuclease 1): green, (biallelic; Spondyloepimetaphyseal dysplasia, Guo-Salian type, MIM# 620663) PMID:37352860

Panel: Multiple epiphyseal dysplasia and pseudoachondroplasia
Multiple epiphyseal dysplasia and pseudoachondroplasia
Parent terms: is a Skeletal disorders
